microRNA set: CGGUUAU
Species: Rattus norvegicus
Database: miEAA, miRBase Seed family mature

microRNAs (1):
rno-miR-101b-5p
